# Cytosolic arginine-acg transfer rnas (TRNA-C-ARG-ACG)

Organism: Drosophila melanogaster
Source: FlyBase gene groups

Members (10):
tRNA:Arg-ACG-1-1, tRNA:Arg-ACG-1-10, tRNA:Arg-ACG-1-2, tRNA:Arg-ACG-1-3, tRNA:Arg-ACG-1-4, tRNA:Arg-ACG-1-5, tRNA:Arg-ACG-1-6, tRNA:Arg-ACG-1-7, tRNA:Arg-ACG-1-8, tRNA:Arg-ACG-1-9

Identifier: FBgg0000417
Parent terms: subgroup of Cytosolic arginine transfer rnas (TRNA-C-ARG)
